# H2AZ1 (H2A.Z variant histone 1) (part 4 of 7)

Organism: Homo sapiens
Source: GTRD 20.06
Method: at least one ChIP-seq meta-cluster of the factor in the promoter, -1000 to +100 bp from the transcription start site

Bound genes, continued:
AL355607.1, TIGD6, GAD1, CCNB3, CTDSPL2, ENSG00000228801, ENSG00000267022, PTPRS, RECQL4, SLC66A2, MOK, MIR4280, LSM8, PLD2, SPTBN2, ZNF687, EDC4, ERVK3-1, SDSL, CCDC167, FADS6, H3P1, JARID2-AS1, NUP214, SCEL,
HMGCR, CHMP4C, RABAC1, KRT7, PMEPA1, DNAL1, ENSG00000253819, ALKBH7, RNF187, TECPR2, RN7SL241P, EEF2, DRD3, LINC00933, AC073311.1, GNAQ, CDK17, VPS26A, EIF3E, PIWIL4, TMEM154, CXXC4-AS1, TRNP1, PLEKHH2, MYH10,
SLC1A3-AS1, ZCCHC2, ULK3, LOC124904411, AP3S1, LHFPL2, TOPBP1, LOC100289230, HRAT17, AGRN, IGFBP2, LTA4H, OTUD4, H2BC13, LINC00474, CTBP2, ZNF341-AS1, AC126175.2, MYO16, ENSG00000250692, KLK5, AC009720.1, ENSG00000272281, EXOSC1, LINC01853,
ENSG00000105793, ZNF536, FABP4, COL28A1, AC073389.1, CARMIL1, GPC1, C16orf95-DT, TADA2B, TBL3, MIR4278, CETN2, SLC25A32, ARSB, MCOLN1, REV1, AC108747.1, AC096536.2, HS2ST1, LOC124904154, LOC105371083, SON, CD44-DT, LRP1B, MARK4,
CCDC110, ST8SIA6, DHX9, LINC00886, TRPM7, ZNF91, GTF3C5, SERP1, ENSG00000272282, ENSG00000225264, AARSD1, SLC7A13, RBM7, ABCC8, POLN, PIGS, MT-TY, DUSP9, RNU6-84P, ATP5MG, H3C9P, TCHP, NARS1, LINC01386, FAM217B,
AP3B2, SLC7A5, AL355596.1, OGG1, RNF24, EPHA2, TP53BP2, ENSG00000249400, MIR193B, LINC01547, AMMECR1L, BBS9, ENSG00000213478, UVSSA, ABRAXAS2, ZNF609, SLC12A5, ENSG00000254042, PIP5K1A, AC005355.1, NAGA, MIR4323, MBOAT1, NPW, ZBTB1,
WDR19, PLCD3, KPNA3, KIAA1586, ASPH, MPZL3, AC012456.2, ENSG00000228295, GNAI3, SOD1, PGM2, LARS1, LOC105376314, EOLA1, TSLIG3B, MGAT5B, AP000317.1, UQCR11, GMNC, PUSL1, ECI2-DT, ACP6, ENSG00000258077, ENSG00000188850, APPL1,
SPECC1L, TXNDC17, C5orf34, TOP3A, RNU6-666P, DPEP2, PTGES3L-AARSD1, SCLY, PPP1R21, PLIN5, ENSG00000256028, LOC127814295, ASB7, WWOX, RPLP0P12, RBP4, ENSG00000248685, CCND3, RPS2P37, PRKAR2A-AS1, CD46, DNAJB6, ARFRP1, LOC729532, ENSG00000230807,
APBA2, GPX8, ZNF827, LPCAT2BP, AC084211.1, ITPA, TOP2A, KIF9, TYRP1, MUL1, KCTD21-AS1, C3, HSF2, AL451137.2, GCDH, LMAN1, PDP1, DPF3, POLR2F, ENSG00000216906, AL356310.1, MRPL21, PIGU, ENSG00000233806, RNU6-709P,
TAB2, RNF26, HLA-DRB6, MKI67, TELO2, UBL3, ARL5AP3, AC012065.1, AP4B1-AS1, POU1F1, FAM86HP, HMSD, JPT1, NTRK1, PAM16, CHST2, H2AZ2-DT, PPIAP68, SAE1, RNA5SP404, ENSG00000233664, LRP1, MIR4692, CASP8AP2, GZF1,
TNXB, SARM1, LOC101928253, MLF1, TMA7, PHF11, CD163, LOC124904972, SLC38A11, PKIA, CMTR2, CLN5, TMX4, CACNA1G-AS1, CSPG5, ZFTRAF1, CEACAM16-AS1, MAN1B1, VPS29, AC090409.1, GSK3A, RASGEF1A, ENSG00000260352, CCDC148, ERC1,
SLC13A4, ANKFY1, ERI3, TANC1, ANKRD52, ARHGEF17, PI4KB, OPTN, LOC107985688, ANKRD22, DNAJC18, PFKP, HMGN4, ENSG00000253720, MT-CO1, GTF3C2, AFMID, NRBP2, ENSG00000224311, KDSR, SETD2, AC021192.1, ZNF395, ACBD5, ENSG00000255161,
TMEM109-DT, AC108676.1, RPLP0P10, BBC3, ACLY, ST7L, ANXA13, BHLHE40, RAB11B, ENSG00000253560, ENSG00000217027, ZNRD2, LINC01585, AL035420.3, FNDC1, LINC02915, GRM3, ATP5MGP7, DHX35, SMIM30, ACTBL2, RUFY1, LINC01012, ETHE1, ENSG00000276514,
MANBA, STK32A, CYP2S1, ENSG00000261717, C2, MSH2, AC243965.2, HM13, SRPRB, ARG2, ENSG00000196593, ASB5, PEX12, BUD13, RPP30, LINC01214, KIF2A, ENSG00000229582, ATXN7L3, PRADC1, LOC124900243, ISCA1, CHLSN, CYYR1-AS1, ATP5ME,
SIPA1L1, MSGN1, ZKSCAN8, ENSG00000283528, C20orf96, UAP1L1, SACK1A, ALG5, LINC02263, NUBPL, CNOT9, TRIP10, CTB-30L5.1, ENSG00000279630, FRG1-DT, FKBP7, LDAH, AP1B1, AC012038.2, WDR27, EWSAT1, AP003043.1, ENSG00000267110, C10orf88B, PLD1,
MS4A15, TTLL13, KIF3B, PANO1, CDH1, LOC105369187, SDCCAG8, LINC02453, AC004543.1, FBXO30, JADE1, C1QTNF6, ENSG00000231424, ENSG00000159247, PPIL1, C1orf21, MITF, UCHL3, CERT1, AXIN2, HSPBAP1, NOSIP, ALDH1A1, PPM1G, CD96,
C11orf71, MOCS2, NPHP1, MTBP, KREMEN2, SNORD25, AC128709.1, FAM177B, ENSG00000283352, ENSG00000260806, FADS1, LOC100130612, HNRNPH2, FAM107B, AC010894.3, ENSG00000225328, ZFAND3-DT, TP63, FAM50B, PFDN4, AC114803.1, WDSUB1, CCDC59, ACOT8, NETO2,
COMMD3-BMI1, AL022724.2, CIAPIN1, ENSG00000266904, ENSG00000234017, ASPM, DSE, LINC01790, ZNHIT3, SLC38A7, BISPR, ENSG00000267099, ABCA10, KRT6B, ZNF213-AS1, RNU6-1069P, JTB, RNA5SP307, KCNT1, RHBG, TREM1, MTHFD1L, HNRNPD, HSF4, SNORA57,
ZNF444, AC022364.1, BCL2, NXPE3, FYN, SLCO2A1, ENSG00000269859, TMEM9B, GBE1, NDP-AS1, TWF2-DT, RASL11B, JAK3, NBPF25P, ABCA17P, EDEM1, ENSG00000258503, CFAP97, CYSRT1, ENSG00000279022, ENSG00000259425, PTPN1, DRG1, FALEC, ISL2,
SPAG6, THAP3, ENSG00000267280, DHRS1, SMIM14, SF3B3, USP38, DCAF8, DDX19A-DT, HLA-DPA1, OPRL1, RPL32P4, USF1, PLEKHB2, MTMR14, ARAP2, ENSG00000273998, COIL, PPP6R3, CCDC66, RNU6-1163P, AC005256.1, NDUFB11, MPHOSPH10, DNAJC30,
COMMD1, PCMTD2, IER3IP1, ENSG00000234690, ENSG00000234569, KDELR2, HOXD8, GREB1, SRFBP1, SERINC2, PEF1, MAGEE1, COX17, C9orf78, SFXN4, ILK, S100A13, SLC3A2, DLX3, LIAT1, KIFC3, EEF2KMT, AC008641.1, IQSEC1, CNEP1R1,
TCP11L2, ACSF2, CEP120, ENSG00000279988, MYLIP, ENSG00000230191, ATPSCKMT, LINC01920, ATP5PB, DUSP16, ENSG00000227486, PPA2, HAS2-AS1, HILPDA, SLC9C1, DLX2-DT, ENSG00000203804, ZFAND2AP1, SCN3B, ENSG00000279590, GJC1, SLC12A7, RHOQ, SLC12A2, KIAA0319L,
SYK, MOCS3, RAB11B-AS1, AFF4, ENSG00000248578, SPTLC1, NDUFS4, AC244453.2, BZW1-AS1, ENSG00000255872, PELO-AS1, PLXNC1-AS1, TIPARP, ENSG00000279174, GLI2, ZNF277, CCBE1, LINC02522, VPS37B, IDI1, TLR2, BAK1, COPRS, SATB2, EIF1P4,
ENSG00000258778, KLHL42, TAF2, LINC02056, SKIC3, TAF9, SVIL-AS1, KRT36, MIS12, STK32C, MKRN1, ENSG00000227416, FXYD5, B4GALT3, ENSG00000228903, COQ9, ARNT, ENSG00000235280, AL023803.3, MAP2K1, KLHL7, SLC25A37, AP001432.1, AC233280.1, RCOR3,
COX14, ROS1, ARID3B, RN7SL300P, TMEM198, GRM5, NINJ1, POC5, HTR2A, IL12A-AS1, AGGF1, AC010551.1, MAX, YIPF7, CACNA1D, LCLAT1, GRK6, LRCH3, TARS3, LINC02503, ADAM12, RGS6, LRRC20, AL139384.2, TRAPPC14,
DDX39B-AS1, ENSG00000231584, ECSIT, AL392172.1, SMAD2, ENSG00000253364, AC068051.1, PRC1, LRP2, NUDT16-DT, NAT1, TAX1BP1-AS1, ENSG00000279043, COMMD3, AC011468.5, DGAT2, SNRNP48, BTBD18, AL391262.1, SPOUT1, QTGAL, LINC01132, MECOM, ZSCAN5A, LRRC8A,
ABCB9, MT-TH, FARP1, CARD8, ENSG00000254610, IL1R2, GGCX, ENSG00000205622, RNU1-38P, ELOA3D, ENSG00000231328, ENSG00000242119, ZNF555, RMP64, ENSG00000225813, TFB2M, FAM53B, P4HA2, LIMA1, PKP4-AS1, AL445584.2, SLX9, ENSG00000279584, FBN2, TSPAN3,
ENSG00000260702, ENSG00000251279, CD63, ADH1B, METTL25B, OTUD1, CDR2, ANKRD17-DT, CELSR1, DLST, EIF3KP2, DYSF, MNX1, SAT2, KITLG, ENSG00000239941, FANK1-AS1, NDUFAF6, COG3, AC009093.6, IFT25, CHMP4B, GPC5, COL8A2, TOMM5,
WASHC4, ZBTB44, FHAD1, SPATA24, UNC5B, HMG20B, SLC40A1, RPL37A, SLC26A6, MIR30A, CLK1, NOTCH3, LINC02715, SRP54, CES3, SNORD1C, ENSG00000274820, AC068672.1, ENSG00000205534, ENSG00000225336, CYP2C61P, RPRD1A, LINC02709, PALS2, RPL23AP16,
MTRR, ANXA5, COQ8B, PAIP2B, LOC124901355, CENPS-CORT, TBKBP1, LAMA3, IDUA, SERPINB6, ENSG00000177770, ENSG00000225506, EFCAB6-DT, TPD52, LINC01572, ENSG00000250272, PCDHGA10, RPL5P28, ENSG00000279227, CTCF, LOC105372143, NHERF1, CENPI, RNH1, UBE2L5,
FKBP3, CSN1S2AP, ENSG00000229831, CBFB, PRDM6, KLF4, AL513211.1, CCDC18, DCAF13, RNU6-804P, LINC00910, NOL4L, RUSC2, ADPRM, SLC12A9-AS1, HEATR4, SLC31A2, LCDR, SEC31A, SNRPB2, AVPR1A, CCDC15, RNU6-1004P, SPARCL1, C1QBP,
GORAB-AS1, AL158211.3, ZDHHC16, SAMTOR, TWF2, MTND4LP16, MICOS10, CHMP6, UGP2, BNIP3L, FLII, UBALD2, C3orf38, ADGRA2, IGLV1-40, RNU1-36P, TP73, ENSG00000254308, RACK1, SPPL3, ENSG00000217801, HSF1, HCFC2, LSM5, NMT1,
PHYH, ENSG00000280050, AGAP11, AP001363.2, DNAJB2, SEC14L4, LOXL1-AS1, TUBGCP2, LY96, ZBED6, SAMD12, KCNQ1, IFT52, FOXD3, ARMC8, RBM34, NPLOC4, ENSG00000261431, ASAP2, ST7-AS1, AC005785.1, ENSG00000236405, UBE2I, ATOSA, ARL6IP6,
STC2, NBEAL2, UBC, ENSG00000223635, ATG9B, ENSG00000257514, ENSG00000260624, KCTD15, ENSG00000261202, LARP1, SANBR, LNPEP, VIPR1, ENSG00000260281, RFC1, PTGR3, AC118553.1, UBE2G2, AL139807.1, WRN, TP53RK, FYTTD1, AOAH, HNRNPA3, KDM4C,
TOB2, ACTN1-DT, CMPK2, TNFAIP6, DMP1-AS1, SCARNA13, RGCC, CSRP2, SCOC, PHRF1, GAPDH, SPEG, KIF2C, IGLV2-33, SSR4P1, RBFA, MARCHF10-DT, RIOX2, NIPSNAP2, POC1A, ADD3-AS1, AL592071.1, ENSG00000272057, TSTD2, BBS2,
ZNF280B, BBS1, EIF3G, ENSG00000233915, RAD51, TOR1AIP1, OST4, MYT1L, ERG28, ENSG00000196605, REL, GEMIN4, IMPDH1, AP001330.1, AC010196.1, HCG27, MTMR9LP, ZNF252P-AS1, HOXA4, CCS, STAG1-DT, PLIN2, FHIP2A, ROBO3, MTUS2,
ENSG00000245281, DYNC1LI2, ENSG00000232098, RHOB, CGB2, RBM14-RBM4, RASSF3-AS1, PPAN, C16orf86, AC004771.4, TRAPPC9, CYP46A1, RNA5SP147, CWC15, MT-TW, TPBG, MIR548G, ENSG00000254791, MAP3K7, RN7SL719P, ENSG00000278901, CC2D2B, LRAT, SP140, APOLD1,
CCM2L, AFF4-DT, HPSE, TMEM263-DT, LEPROTL1, ZNG1E, RNU6-592P, ENSG00000120709, EXOC5, APLF, TMEM170B, MTPAP, C1orf105, CAP1P2, CNTLN, RNF121, ZBTB42, ENSG00000261804, ENSG00000249776, SEMA3B, HOMER3, ENSG00000203363, SNX14, AC002470.1, MPHOSPH6,
RAB37, ENSG00000250488, TRIB3, MATN1-AS1, CENPQ, LAMP2, ENSG00000248528, ALOX12P2, POLE, LOC105371296, UCP2, DGKG, ENSG00000186448, ERAL1, HPD, RFX2, AC004597.1, LOC124902769, SMNDC1, ISCA2, STAMBP, TMEM41B, HINFP, GTF3C3, DBN1,
HMCES, ENSG00000279063, ENSG00000271784, COPS8, MRNIP-DT, ENSG00000233491, TPRKB, ENSG00000249686, RBM19, RNF145, MBD2, MSI1, PSMB1, SNAP47, CPNE4, ENSG00000253771, DECR2, ENSG00000186076, IPO8, SEMA6B, GSR, ZNF428, ENSG00000272250, ENSG00000269646, ENSG00000224441,
ACP7, AL121578.3, LIN9, PCBP1, LINC01778, ENSG00000236643, C4orf46, POLR2D, FGFRL1, PFKFB3, ZBTB37, TRAPPC6B, ICMT-DT, RN7SL557P, ENSG00000253852, ING3, TCEA1, PDE2A, ZFP1, KAT14, PATL2, PRANCR, PIH1D2, OR4D1, AL132801.1,
ELL2, BCCIP, HAT1, AC022893.2, AL020996.1, TMEM61, AC021016.3, ENSG00000254554, AC135178.4, PRRX1, RPL27A, P3H2, ENSG00000223398, CLEC4OP, CWF19L1, PUS1, AL353770.3, RNU1-108P, ENSG00000244627, RNU6-189P, ABLIM3, ENSG00000270352, TCF19, PCNP, LOC105372725,
LOC124904544, ENSG00000236318, HAPLN3, ENSG00000283515, PA2G4, SDC1, TTYH2, RHOT2, HOXA1, LINC01503, AGBL5, SLF1, SPARC, PCBP2, CCDC6, RNF227, SSH2, GON4L, SRSF9, GMPPA, LOC105370409, S100Z, COL5A3, CCDC32, PARVA,
DR1, LBX1-AS1, ANKUB1, KLF14, LPXN, MAST3, TOX2, LRRC10B, CFAP52, SLC39A7, COX10, USP49, COQ7-DT, SNX18, EPHB2, TOP1, GTPBP3, ELP1, BAHCC1, SEC24A, TSC1, U2AF1L4, TMCO5A, KGD4, RBM18,
NAA16, DNAAF11, GPR160, ENSG00000272205, AC025287.2, TNFRSF9, ENSG00000279407, TRMT13, PHLDA3, RASGEF1B, UTRN, ENSG00000226964, WNT8B, FGF20, HSD17B10, CRAT, ENSG00000162840, AF129408.1, TIMM23B, SLC26A7, ENSG00000241990, RNU6-1068P, TBC1D2B, MYBBP1A, ZBTB35,
TNKS2, AQP5-AS1, BCL2L13, CCDC38, AC110716.1, MAPDA, ZNF322, GTSE1-DT, MARK1, IPPK, ENSG00000270192, DNPEP, NYX, TCEAL8, MOB3A, C1orf210, SDHC, KRT18P3, AL355870.1, ODF2L, SART3, SNORD113-1, HEYL, ENSG00000243300, HLA-DPB1,
POTEF, KLHL24, DNAJC25, ZNF782, SDK2, FAM227B, LOC124900375, SMARCD2, PRKCG, MLF1-DT, ENSG00000231840, AC124944.1, INSL6, PFAS, PRR13, AC137630.3, TRAK1, GRWD1, EMP3, MBD5, TRMT2B, DUSP3, SH3BGRL3, NIPBL, IRF7,
RELA, RABEPK, RNU2-56P, GCNT1, HMGN1P31, AC027307.1, AC022730.3, RINT1, SELENOI, ZSCAN22, METAP1D, BRD3OS, MIF, ALDH1A3-AS1, MYPN, ENSG00000253605, DESI1, CNOT3, LOC124902479, AC025766.1, AACS, ENSG00000276991, NPHP4, CHRD, TTL,
LYL1, KRABD1-AS1, IL16, LEFTY2, ANXA8L1, ONECUT2, ENSG00000282278, AKAP9, FAM117B, ENSG00000244560, CCM2, FCHO1, CYP4F36P, ENSG00000237945, RUVBL1-AS1, ENSG00000249901, TGFBR3, KAZALD1, AC087242.1, ENSG00000235790, ENSG00000254732, ENSG00000255088, FAM24B, GOLGB1, PADI3,
ENSG00000279689, DDAH2, PDPK1, ZFP90, CNOT6L, ENSG00000272297, DNAJC4, RAB12, SNX27, TRMT112, CD3E, MCAT, DLG1, CIRSR, HUWE1, HIVEP2, F2R, ENSG00000274173, ENSG00000272921, MEG3, LINC00114, CRISPLD2, LOC105370532, ENSG00000251569, MICU3,
PPTC7, TPD52L2, VASH2, OAS1, USO1, AC110769.2, ATR, NAT9, ODAD3, GBX2-AS1, CEACAM5, FAM151B, RITA1, GFER, RNVU1-27, AL390866.1, ERICH1, SRF, RFT1, SF3B4, FZR1, AC060809.1, SLC39A9, CAMK2G, AC009097.4,
GATA3-AS1, DHRS4L1, MECP2, RNA5SP442, FAM47E, LINC00466, EIF3I, DLL1, GH1, LINC02982, CRABP2, ENSG00000277108, INO80, ATP6V1A, RPL29P34, ENSG00000268061, PTPN13, MMEL1, XPO1, PRELID3A, TNRC6C, AC008403.3, SKAP1, IGFN1, HK2-DT,
REXO2, BACE1, PGP, TMEM163, C1orf21-DT, DPYSL4, SPATS2L, RPL7, POU6F2, ANO10, ENSG00000259869, CLASRP, UMAD1, FBXO8, ENSG00000219314, SPIN3, LIX1L, ANKRD27, CD36, PRSS3, NDUFB8, BAZ1A, AL139420.2, CPLANE2, ZNF675,
HMGB3, SPDYC, COPA, TGIF2, KLF2-DT, LOC100421259, HCFC1R1, ZNF121, RAD9B, CAB39, LRRC46, SWAP70, SNHG11, TRIM54, NDUFA9, METTL5, USP54, FOXN3, HUS1, GIPC2, GRB10, TRAFD1, DDN, AP3B1, OSTCP1,
USP6NL-AS1, GJB3, NACA, SH2D7, SLC4A3, DBP, QTRT1, DUBR, UBE2Q1, ELOC, RAP2C-AS1, ENSG00000272410, ENSG00000197943, ENSG00000238045, MEI1, NTRK2, RNU6-1088P, ENSG00000270856, MPND, GREB1L, AC099524.1, VWF, DCTN2, TRIM45, GUCA1C,
UQCRB, TIMM29, ENSG00000275198, AC217774.2, GTSE1, SMIM5, ENSG00000267737, KIAA0825, NSMCE4A, PDZD2, EXOC1, ACHE, ENSG00000260735, KLRC2, AL136982.2, CENPH, FAM117A, AC008608.2, CIRBP, LIN7B, NFYA, ENSG00000233565, CREM, API5, GKAP1,
PGBD4, GINS2, TGFBI, CPT2, DCDC1, DDX19B, ARMC12, TWSG1, XRCC1, ELMOD1, HLA-DMB, UBOX5, USP15, DNAH6, LOC102723971, ACTR1B, SDAD1, SELENOF, FAM171B, ENSG00000230618, NMU, CDK10, ZNF230-DT, Metazoa_SRP, ENSG00000235010,
TRIM15, ENSG00000251108, DHRS12, LGMN, PSMA2P3, DZANK1, ENSG00000224187, KRABD3, HEY2-AS1, MFSD6, C10orf88, GAL3ST3, CTB-1I21.1, ENSG00000268510, ZFAND3, ENSG00000230515, TRIM25, LSM3, HNRNPH3, PSMA3, ZNF19, TLNRD1, Z93241.1, EVPL, RBPMS,
NOP10, ABCB7, CYB5R1, AC120042.1, PRSS46P, STC1, WNT2B, CLEC2D, E2F3, CACHD1, AC090193.1, USP53, EFCAB5, C1R, BRD1, CFAP95, ADAMTS10, TMEM80, ADGRF3, ENSG00000241146, STK4-DT, NUP88, AC091271.1, LLGL2, AC116634.1,
AHCTF1, ABCC12, CD53, HOXB8, SPINDOC, BLNK, ENSG00000270761, LOC124909496, SPATA17, PHF5A, NAAA, FKBP1A, HEXIM2-AS2, TM4SF19-AS1, POLR3F, CMKLR2, AC100791.2, HESX1, CELF1, SLC45A4, ENSG00000234117, AL357673.2, ARID2, AL109976.1, EZH2,
ANXA6, TRAV40, AGR2, FLT3LG, AL365436.2, KIF13B, ENC1, LINC02947, AC020656.1, ENSG00000278013, PNPLA7, PPP2R3C, GPATCH8, ING5, SEC24B, ATP11C, CHTF18, LOC124906350, DMRTC2, C2orf72, AL136376.1, ZFPL1, SPOCK3, AC092112.1, VCF1,
LINC01564, EVA1B, SPESP1, HLA-DQA2, ISOC2, SEPTIN7P8, AC024267.6, AC024084.1, TMCO6, TRBV7-4, RNVU1-2, CEBPZ, CLN8-AS1, CRYZL1, PAK2, ZNF224, RNASE11-AS1, DLX1, EGF, LINC02561, COL3A1, RPS6, FOXQ1, LOC101927269, AC004975.2,
LOC730098, RDH10, LINC00845, TMEM184A, SCAPER, CAPNS1, ENSG00000236333, TYK2, CD300C, FOXJ3, USP36, AC093278.2, VIPAS39, ENSG00000277040, COP1, EXOG, ENSG00000274430, ANK3, ESPNL, MPP7, CDCA5, CFAP69, ENSG00000268714, INAFM1, ANKRD37,
AC103808.5, ROPN1L, SH3PXD2B, CUTALP, ENSG00000268804, MACROH2A2, ENSG00000214106, ARF1, PTPRB, RPS20P25, AC023300.1, IRF3, AC007159.1, ZNF37A, ABCA11P, TMEM30A-DT, SLC9A6, TBC1D24, TNFRSF10B, UBE2Z, RNF43, AP000944.1, LANCL1, LINC01745, ZFAND2A,
USP5, LINC02790, VPS72, TMEM94, GRK4, ESS2, ENDOV, TBC1D28, AC008667.3, PRDM15, TRHDE, LEF1, SPHK1, FZD4-DT, ARAP2-AS1, TAF5, ABCA7, RNU6-511P, ATXN7L2, LCNL1, ZNF624, ENSG00000269403, PIGN, ENSG00000251118, FAM78B,
TRAJ5, ANXA7, MMP25, C2-AS1, PRR36, GPX6, TMEM40, CDK8, NRXN3, KRTAP1-3, MGAT2, ELK1, LINC02983, ENSG00000215409, RAB2A, ENSG00000237557, SF3B1, CEP170, ENSG00000219784, EPHB4, RPN2, ENSG00000254893, ARHGEF1, COQ6, PMCHL2,
ENSG00000267194, C1orf35, ITGB5, ENSG00000250508, ENSG00000259424, NECAP1, USP8, MIR6737, LINC01216, CIAO2A, ABHD3, NOLC1, IFT70B, LINC03224, GPATCH11, AC009097.2, DENND6A-DT, C11orf65, PRPF18, ENTPD6, SLC39A11, TUBB4A, PHLDA2, PRCD, IFFO2,
RPL7AP80, SNORD104, ENSG00000245904, RDM1, H3-3B, LTBR, RAB40B, HDAC7, RPEL1, ISL1-DT, RPL34P12, TRMT1, SLC4A5, ENSG00000273184, RPL35P10, HDAC4-AS1, KCNQ4, SV2B, ENSG00000230067, FGFBP1, SELENOO, MRE11, PDSS1, NHSL1, MRPS2,
UBE2W, DUOXA1, TIGIT, AC103591.3, ENSG00000233387, TP53I13, AK6, FGFR1OP2, DOCK8, DIAPH2, NMBR, RPP38-DT, AC002310.4, ENSG00000257725, ENSG00000139323, FDPS, AL139035.1, AC080011.1, ATP2B2, CACNG7, PREPL, CFAP45, ZNF503-AS2, B4GALT6, SEMA3F,
CARNMT1, CCT6P3, WDR26, PDPR2P, SPATA1, ENSG00000229332, ENSG00000225981, TFAM, AC080129.1, LOC105379699, PLPP3, BRSK2, GK5, POLR3K, ADK, LGR6, HPCA, TOMM34, MTFR1, ENSG00000254779, ENSG00000234614, HOXA13, MNT, LINC01690, ENSG00000270149,
ANP32E, SNED1, RPL10P8, NBR1, UCN2, RNASEH2A, SAMD14, CCDC159, RNF214, IL15, MAN1B1-DT, HES6, RELCH, ELOVL1, ZDHHC8, PEX1, CSNK1E, NTAN1, ENSG00000279154, CIART, ENSG00000261884, PPP6R2, HAPLN1, LOC101927259, ASB1,
ENSG00000251623, TRGV1, RNU7-94P, LINC00607, ENSG00000267047, SLC61A1, ENSG00000227634, TAS1R1, ENSG00000170089, SPACA9, AL078587.1, HSD17B14, PLTP, PHB2, SCG2, USP31, ENSG00000213560, ST3GAL3, ID2, MROH1, SNHG21, ATP6V0CP3, ENSG00000267699, BID, TTLL11,
RPP40, NCKAP5L, CHD9NB, CCDC190, WNT6, SFXN2, AL590666.1, STRA8, CAPN12, MAGI2, ZNF655, DAPP1, INVS, POMGNT2, CDC42SE1, ENSG00000224465, ENSG00000257379, KCNJ5, ENSG00000229017, STOX1, TRIM24, ENSG00000249514, UTP11, RPS19BP1, ENSG00000279778,
AC145124.1, ENSG00000265428, BIRC3, ANAPC16, ZNF26, SLC7A7, P4HA3, IFT122, ADAM19, CCDC91, STX8, LCP2, IFNGR1, ENSG00000157021, FADS2, ENSG00000280265, SELENOOLP, RUNDC1, AL512380.2, GTF3C2-AS2, MEGF9, ADGRD1, A1CF, BAG2, MT1E,
ACACA, ORC6, LINC01787, PFDN2, ENSG00000227702, ENSG00000211808, MIR4522, SLC25A6, PTPN23, ENSG00000229389, PRSS8, SLC16A2, RNU6-44P, VPS54, OSGIN2, TRAV6, ZNF311, DDX21, ENSG00000270954, AL162591.2, BCR, AC114546.2, SEPTIN3, ENSG00000227803, DDX12B,
GATA6, SSB, RPAP1, RIC8B, CRACD, ENSG00000132204, LINC03009, PRKAR2B, BANCR, PCOLCE, CCT7, TRIM22, ENSG00000233934, TLR5, LINC01821, SNRPF-DT, AP4M1, CEP192, PPP3CA, E4F1, ENSG00000249049, LINC02412, AC126696.1, RCOR2, IK,
ACKR2, ITGAX, TBC1D8B, LOC124907725, AC131212.1, PYGO1, TBC1D9, EIF3H, AC008735.2, CDK20, NEURL1B, ENSG00000266673, NEIL1, ENSG00000231529, HAX1, EVA1A, MAST4, RAC1, TINCR, SLC36A4, TCAF1, GTPBP2, LINC01128, MRO, SLC16A1,
AC083843.2, ENSG00000224897, ENSG00000280139, ZNF546, PPM1H, AC093503.1, TRNT1, GPR137, CTF1, SNORD12C, RPL34-DT, BTNL12P, ZDHHC21, RBM24, RPUSD4, WIPF3, ENSG00000270876, DAND5, SOCS3-DT, PPP3CA-DT, AC010205.1, LINC00051, RPL15P13, AL162231.2, JAKMIP1-DT,
RBAK-RBAKDN, ENSG00000273407, UBIAD1, EPN3, SRRD, PFDN6, NUDCD2, RNU6-566P, CACTIN-AS1, PADI4, TBX21, ENSG00000223799, RIPOR2, NPEPPS, ENSG00000251284, NR2C1, ZNF254, LOC105370061, CDKL2, POLL, AGFG2, SLC41A3, RASA2, GPR199P, ENSG00000218617,
PCNX4, ENSG00000283189, OR2P1P, DCTN6, TACC1, HMGB3P27, ZNF780B, AC093523.1, TMEM33, AC106730.1, LINGO1-AS1, FER1L5, PLBD1, SLC16A14, SEC61B, HSPB9, ADO, STX16, GARIN5A, LRP4-AS1, CHMP1B, ENSG00000274269, ENSG00000214886, CERCAM, LCMT1-AS1,
AC005008.2, PROSER2, AC109464.1, ENSG00000233672, NEDD4L, ZDHHC1, RPL17-C18orf32, AC104823.1, PRELID3BP5, ENSG00000223546, RPL29, SLC25A36, CTDSP2, AL033528.2, IFT43, LINC02525, ENSG00000220924, MDFIC, LINC01164, LINC01126, AL138831.2, LYPD6B, PCDHGA6, EEF1D, MCRIP2,
AP5M1, RETREG2, RCBTB2, ENSG00000227118, LINC02762, SLAIN2, TUT4, VCPIP1, SIX5, ENSG00000267986, PNPLA4, TBCCD1, PSIP1, SNORD114-26, ANP32B, PCED1A, AJ003147.2, RPL32P3, PLAC9P1, AL354824.1, SCGN, LINC00229, UBE4B, AIPL1, ENSG00000271849,
ENSG00000178596, AC009139.1, LINC03017, SPECC1P2, CEROX1, LOC124900182, SLC30A6, CNTROB, SCARNA16, ATP6V0D1-DT, HSH2D, ETF1, URGCP-MRPS24, ENSG00000226954, BTC, DRC12, TNFSF13, ZMYM6, RGS22, ENSG00000242759, CHI3L1, ENSG00000227907, TESK1, AL136309.4, RAB9A,
PER2, AC027031.2, ENSG00000249942, CDCA7, KRTCAP2, NKAIN3, LINC02130, ENSG00000224719, INPPL1, TNFAIP1, PYCR3, LINC01198, AC010997.5, ANKRD28, PRIMA1, ACTL6A, BCHE, ENSG00000280334, DENND2D, LOC124900434, TMEM39A, MTRES1, TRPV6, IMP4, ENSG00000259564,
ENAM, PAXIP1, ZNF772, NBPF3, CXADR, SNX24, ECHDC3, ARHGAP44-AS1, CASP1P2, LINC01399, RNA5SP51, HSPG2, FXR1, MSX2, ANAPC7, DET1, ENSG00000186301, TMEM234, AC068389.2, MRPS23, CD151, ENSG00000224157, AP1M2, KDELR3, DCBLD2,
RNU6-293P, DNAI1, ENSG00000234233, ENSG00000280414, RABGAP1L-DT, AC245041.2, CUTA, TMEM92, C22orf23, ENSG00000201827, RBM41, LOC101929470, DNAJB11, ARMH3, CUL1, STEEP1, CDHR2, DCLRE1B, BKGD, VAMP8, CDK5R2, ENSG00000272980, SRSF3, IGLV3-32, TMC6,
AL596442.2, KICS2, CCNQ, LRRC37B, ENSG00000245059, LOC100130714, JOSD2, AL021026.1, AGBL3, ZMYM1, PLPP6, DPM3, RRAGB, DNAJC15, EIF3L, SELENOM, GAS2L3, GRIA2, CSRP1, CTU2, FER, IPO9, TUBB6, CCDC22, ENSG00000214347,
MAN2A1, AC244250.1, SIDT1, ENSG00000259580, F5, CFAP221, OAZ2, INPP1, ATRX, SNORD114-23, HSPB6, HDLBP, HMGN3-AS1, INPP5J, ADAM22, ENSG00000257135, ESPN, PRRC1, FAM149DP, LOC124902629, ZNF768, FOXS1, DDX43P3, AGFG1, FXN,
ENSG00000267533, CLDN16, ODAM, WDFY1, ENSG00000264845, GINS3, GLIPR2, COX6CP7, PSKH1, MYO9A, INTS6P1, EFR3A, RAB11FIP3, PAK1IP1, TERF1, ENSG00000230098, PEDS1, LINC01728, AL049612.1, EXOSC9, ENTREP2, KLHDC10, ENSG00000215838, LINC01215, PTK2,
CD81, ENSG00000225446, RN7SKP5, LCORL, ENSG00000279431, AC023509.3, HLA-E, LETM1, FAM185A, PABPN1, AGO2, HEMK1, IFIT2, GNA11, ENSG00000272894, CFHR4, ENSG00000280717, TRIM6-TRIM34, AC010999.1, NF1, FRMD6, KANK3, LYPD1, ENSG00000257808, SERPINA5,
AL355490.2, PIK3IP1, SIAE, AL136131.3, GBA1LP, SLC14A1, PRKAG3, RAP1GDS1, LYPD4, TSPAN13, RNA5SP239, ENSG00000259788, WDR54, JAGN1, ENSG00000255326, ENSG00000235303, TRBV9, SAP130, TTC33, GATAD1, NAB1, FUT8, RBM48, ENSG00000267278, TMEM201,
AC012313.7, SNAI3, RRAGAP1, AHR, HRG, ENSG00000151067, CEP95, TIMELESS, MAP3K6, PRKRIP1, ENSG00000260493, RBBP7, ENSG00000255051, KATNAL1, POLDIP2, APBB3, ENSG00000272734, AC007881.3, DNAJC8, RNA5SP93, BCS1L, SARS2, NFATC2, ANKRD11-DT, KLHDC7A,
ATP6V1E2, ENSG00000280440, RAD51AP1, ACAD11, SIGIRR, PRSS51, RNU2-37P, CDC42, RCC1, ENSG00000234062, NUS1, ENSG00000240761, GRK5, CHGB, AC008063.2, FAM86MP, LOC124901582, TPPP, SIAH2, NDUFAF2, CDKL1, DHFR2, RCAN2-DT, CBX8, USP25,
SNX9, AC087273.1, YTHDF1, ENSG00000218483, RDH11, IKZF2, ZBTB6, RHOC, ENSG00000264070, BCL11B, TRGV2, CAVIN2, AC022034.4, ANKRD33B, TAF8, ENSG00000250962, DACT3, HYAL2, LOC105378933, AC005906.2, AL161937.1, LCN8, FOXC1, ENSG00000228274, BICD2,
CEP41, ENSG00000258740, NKAIN4, RHBDL3, SCLT1, SIRAL2, AL353732.1, PTK2B, ENSG00000215864, SPATA13, ENSG00000230084, ENSG00000271855, IRF2BP1, AL136131.2, RGS14, ZRANB3, UBE2S, IRF1, EIF3J-DT, MME, MED26, SPMIP6, ENSG00000264538, GABPB2, MRPS31P5,
MCHR2, CYP1A1, ENSG00000264914, LOC124906148, FGD1, PPM1K, MINPP1, EGR3, MIR6090, TUT1, ENSG00000274637, MYCN, COX6B1, TTC23L-AS1, TUBA3GP, ENSG00000226856, HID1, EMP2, BDP1, COX18, KIF5A, SERPINB5, RIIAD1, CORO1C, PDE4B,
RAD1, SERPINB3, VPS13B, FAM174A, ABCA15P, PITPNA-AS1, AL136298.1, EDA, MYL4, AVEN, GOLGA7, ENSG00000276784, ABRACL, ZNF319, DCTD, NDUFA10, LINC01411, GAS1, ACIN1, PARN, AC005779.2, CYS1, CAPN7, HSPA5, UST,
NDUFV1, MRPL40, ENSG00000259380, LINC01964, ADAM9, FILIP1, FCAR, TXNDC11, SYNJ1, RAD52, ENSG00000241907, ZNF714, ENSG00000255270, ENSG00000254906, KCNC4-DT, CACYBP, ABCC5-AS1, STXBP5-AS1, ANKRD19P, ENSG00000228015, YPEL2, TNR, ENSG00000224933, CRPP1, BTG1,
C4orf50, USHBP1, KMO, ENSG00000254279, LRRN2, KBTBD3, ISY1-RAB43, AC114271.1, ENSG00000236258, PLEKHF1, SPATA7, MAP2, TLE5, CCDC85A, SREK1, GDPGP1, SLC38A5, RPL18, ARFGEF1-DT, LOC101929408, IER5L, GJA5, AC013762.1, ENSG00000233937, MT-CYB,
DLG4, ARNT2, E2F7, RBM6, COMMD4, ENSG00000276680, PDCD7, ENAH, HECTD2, TARDBP, ERMARD, POMT2, DOK1, WTIP, YJU2B, RPL15P17, APP, PIM1, TMEM192, NME4, FRG1, ILRUN-AS1, ZNF230, GABRE, FCGRT,
C12orf60, AC002384.1, HCG9, MIR4518, FAM131B-AS2, LOC105375523, LRRC36, POM121C, ENSG00000248128, PDX1, TMPO, LMAN2L, TRBV21OR9-2, PIK3CD, ZNF747, BRMS1, BACH2, AGPAT3, RNA5SP158, AC011586.1, ESR2, ENSG00000260874, SCARB1, LY6K, SCYL2,
ECE1, KRT80, STAM2, SOWAHA, MIR449C, GPR37, SDHAF3, LINC01299, STARD4-AS1, RNU6ATAC19P, KIF11, ENSG00000280426, AP001453.1, ENSG00000232554, C1orf174, DHX32, AC087477.3, AC106028.5, SEPTIN4-AS1, ATF2, STK35, ACTR1A, RNU6-570P, HSPA4, ZNF532,
PTMA, SNX22, GNL3, PNPLA8, SACK1H, LINC01562, PELATON, AFG3L2, PGLS-DT, FAM21EP, STMN1, C9orf40, BUB1, TSPAN9, TRAF3IP2, KLHL12, KMT5C, AVPR1B, SPRING1, DEPDC7, DNASE2B, KBTBD6-DT, SYT12, STIM2-AS1, GSE1,
USP47, LRRC49, TRAPPC6A, MIPEPP3, IFT70A, LEFTY1, C2orf68, AC080013.5, NUDT14, TCF25, CRB3, HSD17B1, ENSG00000142539, DGUOK-AS1, LIPA, AC026461.3, FAR2, LINC00635, BTD, TTLL7, CDKN2B, GNAZ, PTPN22, ENSG00000229766, EIF4H,
ENSG00000224136, ITGB1-DT, FRAS1, TSGA10, LIMS2, MYOM3, ZNF699, ENSG00000225486, SH2D5, LOC124904634, AL109741.3, ENSG00000266364, UNC79, PLA2G4F, CEACAM1, RPS6KL1, ENSG00000226968, PVT1, RAP1GAP, ELK3, CFAP144, DDX59, RINL, DDHD2, EEF1AKMT3,
SEC1P, DEDD, LINC01477, ENSG00000258790, ENSG00000260657, PEX13, DISP3, NSG1, ENSG00000227758, PLA2G6, TRPT1, AL606519.1, AEBP2, ITGA9-AS1, NEK8, MAPT-IT1, AOC1, LINC00362, UFM1, MED10, CTTNBP2, NF2, MIR5708, C17orf75, ACOT6,
INPP5D, MTMR8, MS4A18, MEPE, PRDX3, GAR1, PPP2R5B, ZNF449, GRAMD1B, SAP30L-AS1, TBC1D10A, GREB1L-DT, PRKCZ, ENSG00000185168, ALDH1L2, CREB3, CARS2, AC022007.1, MSMP, ZNF283, CNNM1, LRRC56, SCAF1, ENSG00000261553, DAPK1,
ENSG00000258285, BOP1, RNF128, SHISA5, ENSG00000260031, CNNM3, CHCHD5, STK36, TAFAZZIN, ZNF558, ZSWIM6, WNT7A, DIXDC1, PATZ1, ZNF408, SRRM1, ISG15, ENSG00000227790, TMEM63C, ENSG00000278895, CCDC88A, TBC1D13, KAT8, CHCT1, CTSA,
DNAH11, RPL27, FHDC1, PRAME, MTND5P25, GRN, ARL17A, SLC35G2, ENSG00000230595, NOL9, NPAS2, KAT2B, ZNF674, CLEC3A, CCT6A, APBB1, AKR1E2, ATG5, DPAGT1, RUBCN, AC114489.1, ADARB2-AS1, ABCG2, PPP4C, LINC02168,
CARMIL3, CRADD, YAE1-DT, LOC124901196, TTC4, RBPMS2, VPS33B-DT, SMARCA1, RPL31P23, TRAF1, HSBP1, VEGFC, SNU13, BHLHE40-AS1, EFHB, TNRC6B, MS4A8, MEIOB, EIF3F, ENSG00000237423, MTF1, LONP1, RIMS1, AC053503.5, COPS7B,
ARL2BP, TRGJP, AC106864.1, CHD2, FXYD7, MHENCR, RPL21P119, NFXL1, ENSG00000226200, TIPE3, SLC34A1, CRISP2, CRELD2, NCMAP, NUP205, ENSG00000248511, SLC25A14, ENSG00000271361, C2orf76, NR4A1, EID1, TRMU, KEAP1, ENSG00000100101, SCAI
